Organism: Mus musculus (genes given as human orthologs)
Source: Harmonizome dataset MPO Gene-Phenotype Associations
Set type: phenotype
Association: gene-phenotype associations from phenotyping studies of knockout mice
Measurement: association by various assays depending on phenotype

Genes (15):
OTX2 HSD17B7 GLI3 PAX2 CASP9 GBX2 LRP6 MID1 WNT1 LMX1B SSBP3 HESX1 STEEP1 HIRA LDB1

Set: abnormal midbrain-hindbrain boundary morphology
any structural anomaly of the midbrain-hindbrain domain of the embryonic brain that is comprised of the mesencephalic vesicle and the first rhombencephalic vesicle at early somitogenesis stages; normally, an organizing center located at the boundary patterns the midbrain and hindbrain primordia of the neural plate (Mammalian Phenotype Ontology, MP_0012132)
Link: http://www.informatics.jax.org/searches/Phat.cgi?id=MP:0012132
